positive regulation of epinephrine secretion
Gallus gallus, Gene Ontology annotations

Any process that activates or increases the frequency, rate or extent of the regulated release of epinephrine.

Identifier: GO:0032812
Synonyms: positive regulation of adrenaline secretion; up regulation of epinephrine secretion; up-regulation of epinephrine secretion; upregulation of epinephrine secretion
Parent terms: is a regulation of epinephrine secretion; is a positive regulation of catecholamine secretion
Regulates: positively regulates epinephrine secretion
Aspect: biological process
Evidence codes: IEA electronic annotation; IMP mutant phenotype

Genes annotated directly (2):
- CARTPT (CART prepropeptide): involved in, IEA
- VIP (vasoactive intestinal peptide): involved in, IMP PMID:11927398
